Organism: Homo sapiens
Source: ChEA3 tissue library, skin
Content: genes co-expressed with the factor in samples of this tissue

Co-expressed genes (300):
RP11-813P10.1, RP6-99M1.1, RP11-618K16.4, CTB-113I20.1, RP11-550I24.3, RP11-1094M14.1, FTLP16, RP11-158M2.6, RP11-640N20.5, RP11-403I13.9, RP11-420B22.2, ZSWIM2, AC104304.4, UBE2FP1, XXBAC-BPG111L9.11, PABPC1P10, RP11-296O14.2, AC093166.4, RP11-526I8.2, RP3-408N23.4, RP11-318G8.1, KB-1396H2.2, HMSD, MUCL3, ARF1P3,
RP11-346J10.3, SNRPCP14, RP5-961K14.1, RPSAP23, IL5, RP11-1180F24.1, RP5-930J4.5, RGS18, NDUFB4P4, RP11-345I18.4, AC006499.3, FASTKD5, HIGD1AP17, RPL31P63, EREG, BCAR1P2, STAMBP, SPATA31H1, TEX56P, MKI67P1, TRBV12-3, LA16C-60G3.6, AC006499.6, KRT18P14, MT1DP,
ZNF511-PRAP1, RP11-453E17.3, SLC29A2, OCIAD2, YIPF1, AP1M2, RP11-58A17.3, RP11-927P21.9, OXSM, GOT1, RP11-416H1.1, PTCD2P1, AL161905.1, SLC2A9, DNM1P48, RAB3GAP1, RPP25L, DQX1, RPL19P14, TIMM9, RP4-717I23.2, ANXA3, LRCOL1, AMZ2, MRPS18BP2,
RP11-545M17.2, RP1-15D7.1, TOM1L1, INKA1, TKTL1, RP11-108O10.8, SPATA24, RP11-404P21.9, GNG5B, THSD1, SEC23B, SLC50A1, CTD-3138B18.4, RP11-544M22.13, METTL22, RP11-181D18.4, RAET1G, ANXA8, S100A11, PSPH, MZT1P2, CYCSP52, GPR21, PRX, IPO13,
RPS3AP2, POLR1C, CABLES2, PLEK2, AP000647.3, COPZ1, CTA-276O3.4, MRPL22, EAF2, GLB1, PPCDC, GPR87, GALNT14, RPL21P3, CTC-470C15.1, RP11-430C7.2, GARIN5A, NMD3P2, ACTL6A, AKR1C6P, RNF113A, RP11-893G17.4, NBDY, SARS1, BTG4,
ECE2, WDR54, TBC1D22B, GPN1, CDCP1, ZSWIM3, CAMP, COX17P1, CDH3, GUCA1B, SUGCT, CALR3, KRTCAP3, EIF6, RPL3P10, HSF2BP, SHLD1, RP3-435K13.1, RP11-386M24.4, PRADC1P1, CHCHD4, JPT1, PROSER2, AAGAB, BCAP31,
TM7SF3, TMEM265, GRPEL1, IL1A, RP11-27I1.4, TSPAN1, ARL4D, SUPT3H, ZFP57, RP5-1142J19.2, TRIB3, PRDX5, RPS12P31, ERAL1, RP11-182I10.1, AC083862.6, GJB5, LITAF, MRPS18B, AREG, CAMSAP2, CSNK2A1, NLRP3P1, GNPAT, RPL7P22,
COL4A6, PDRG1, AJUBA, SLC38A5, INTS9, SLAMF9, S100A14, BNC1, AC131056.6, RP11-350E12.4, ZBED2, ERICH2, SDHAF4, ZC3HC1, SLC25A5, IFNWP2, MST1R, RAE1, HMGB1P31, BTF3, RP11-263I1.1, XTBD1P1, NOB1, AGTRAP, RPS3AP50,
NOP2, GPR39, RP4-700A9.1, TP53TG3D, DUSP13B, UBE2Q2P6, IL20RB, COQ9, GLRX3, GSDME, CTD-2503O16.3, FBXO2, AHCY, BMS1P3, KDF1, PORCN, TSTD1, AC069282.6, NPM1P28, METAP1, TLX2, SPMIP9, B3GNT3, RAP1BP1, PRKAG1,
SPESP1, SFXN4, TMX2, POLR1H, IFT74, AL022345.7, OAT, CD1D, EIF3H, MRPL57P8, UQCC4, AC009784.4, UBE2F-SCLY, PSME1, NKRF, CCNJP2, ASNS, ATP6V1F, EOLA1, IMMP2L, RPL7P29, TMBIM6, GALNT3, APEH, WNT7A,
LAMB3, SHMT2, BAIAP2L1, CTB-60B18.22, PARP16, C19orf38, PISD, GSTP1, EIF3M, S100A16, TNFRSF10A, POLR2G, PSTPIP2, COX10, FCF1P10, CH507-42P11.2, BCRP6, PADI3, RP11-498D10.8, CRYBA1, S100A10, XPOT, F11R, RPS19, CDIP1,
LYLDT1, EXOSC1, AARS1, ZNF41, AC007568.1, NPM3, TOMM40L, RP11-460E7.8, FEZ1, INPP1, NARS1, RP11-75L1.2, BIK, OIP5, ENTPD3, HAX1, AZIN1, RAD51B, CKMT1A, AC096579.13, BANF1P5, DASS-161H22.6, EIF1AXP2, UGT1A6, RP11-580P21.1

Transcription factor: ZNF311 (zinc finger protein 311)
